# increased cellular HMW ubiquitin conjugate level

Organism: Schizosaccharomyces pombe
Source: PomBase single-locus phenotype annotations

A cell phenotype observed in the vegetative growth phase of the life cycle in which the amount of protein having high molecular mass due to polyubiquitin conjugation is greater than normal.

Genes whose perturbation gives this phenotype (5):
- pop1 (cullin 1 adaptor protein Pop1): pop1delta (deletion, Western blot assay) PMID:12668659
- rpn12 (proteasome regulatory particle lid subunit RPN12): mts3-1 (unknown, Not assayed or wild type, Western blot assay) PMID:12668659; mts3-1 (unknown, Not assayed or wild type, Western blot assay) PMID:9653157
- pop2 (F-box/WD repeat protein Pop2): pop2delta (deletion, Western blot assay) PMID:12668659
- rpt2 (proteasome regulatory particle base subunit RPT2): mts2-1 (unknown, Not assayed or wild type, Western blot assay) PMID:9653157
- dss1 (proteasome regulatory particle lid subunit Dss1): dss1delta (deletion, Western blot assay) PMID:30355493

Identifier: FYPO:0004503
Synonyms: accumulation of high molecular mass ubiquitin conjugates; accumulation of high molecular weight ubiquitin conjugates; accumulation of HMW ubiquitin conjugates; increased cellular high molecular mass ubiquitin conjugate level during vegetative growth; increased cellular high molecular weight ubiquitin conjugate level during vegetative growth; increased cellular HMW ubiquitin conjugate level during vegetative growth
Parent terms: is a increased protein level during vegetative growth
